Gene list: PMC6236434 F4
Species: Homo sapiens
Database: Enrichr library PFOCR Pathways 2023
Study: PMC6236434
Set type: genes read from a pathway figure of a published paper
Resource: https://pfocr.wikipathways.org/

Genes (9):
- LRP5 (LDL receptor related protein 5)
- APC (APC regulator of Wnt signaling pathway)
- CYP11B2 (cytochrome P450 family 11 subfamily B member 2)
- CYP11B1 (cytochrome P450 family 11 subfamily B member 1)
- NACA2 (nascent polypeptide associated complex subunit alpha 2)
- LEF1 (lymphoid enhancer binding factor 1)
- LRP6 (LDL receptor related protein 6)
- KCNK5 (potassium two pore domain channel subfamily K member 5)
- TH (tyrosine hydroxylase)
